GO term: mitochondrion organization
Species: Drosophila melanogaster
Database: Gene Ontology annotations
Description: A process that is carried out at the cellular level which results in the assembly, arrangement of constituent parts, or disassembly of a mitochondrion; includes mitochondrial morphogenesis and distribution, and replication of the mitochondrial genome as well as synthesis of new mitochondrial components.
Identifier: GO:0007005
Synonyms: mitochondria organization; mitochondrial biogenesis; mitochondrial organization; mitochondrion biogenesis; mitochondrion organisation
Parent terms: is a organelle organization
Child terms with annotated genes: mitochondrial fission (10); mitochondrial membrane organization (63); mitochondrial fusion (10); apoptotic mitochondrial changes (7); sperm mitochondrion organization (9); mitochondrial respiratory chain complex assembly (68); mitochondrial protein catabolic process (3); mitochondrial respirasome assembly (4)
Aspect: biological process
Evidence codes: IBA biological aspect of ancestor; IDA direct assay; IEA electronic annotation; IGI genetic interaction; IMP mutant phenotype; ISS sequence or structural similarity

Genes annotated directly (38):
- Mp (Multiplexin): involved in, IMP PMID:23454281
- Adck5 (aarF domain containing kinase 5): involved in, IMP PMID:31125351; ISS
- porin (porin): involved in, IMP PMID:20949033
- Lon (Lon protease): involved in, IMP PMID:20930118; IBA
- CG9393 (uncharacterized protein): involved in, IEA
- Nna1 (Nna1 carboxypeptidase): involved in, IMP PMID:20620870
- ttm50 (tiny tim 50): involved in, IMP PMID:17435247
- trp (transient receptor potential): involved in, IMP PMID:27054334
- heix (heixuedian): involved in, IMP PMID:25530181
- Mpv17 (Mitochondrial inner membrane protein MPV17): acts upstream of, IMP PMID:36587049
- Gdap1 (Gdap1): involved in, IMP PMID:25122658
- Creld (Cysteine rich with EGF like domains): involved in, IMP PMID:35867795
- Marf (Mitochondrial assembly regulatory factor): involved in, IMP PMID:21148429; IMP PMID:22957060; IMP PMID:24469638; IEA
- park (parkin): involved in, IMP PMID:12642658; IMP PMID:17123504; IMP PMID:17687034; IMP PMID:18230723; 3 more
- ttm3 (tiny tim 3): involved in, ISS PMID:17435247
- Letm1 (Leucine zipper and EF-hand containing transmembrane protein 1): involved in, IMP PMID:20026556; IBA
- Hsc70-5 (Heat shock protein 70 cognate 5): involved in, IMP PMID:24998521
- Vps13D (Vacuolar protein sorting 13D): involved in, IMP PMID:29307555; ISS; IBA
- fzo (fuzzy onions): involved in, IEA
- bor (belphegor): involved in, IMP PMID:20154147; IMP PMID:27640307; IBA
- Pmi (Pmi): involved in, IMP PMID:21274005; IMP PMID:23264743; IEA
- Vps13 (Vacuolar protein sorting 13): involved in, IBA
- prel (preli-like): involved in, IMP PMID:19855018
- Mitofilin (mitofilin): involved in, IMP PMID:24998521; IMP PMID:28904209; IMP PMID:29456190
- Pink1 (PTEN-induced putative kinase 1): involved in, IGI with Buffy PMID:16672980; IMP PMID:16672980; IMP PMID:16672981; IDA PMID:16818890; 4 more
- CG5504 (uncharacterized protein): involved in, IBA
- Fis1 (Fission, mitochondrial 1): involved in, IGI with Pink1 PMID:18443288
- Hsp60A (Heat shock protein 60A): involved in, IMP PMID:18549261
- HtrA2 (HTRA2-related serine protease): involved in, IMP PMID:19282869; IEA
- Miga (Mitoguardin): involved in, IMP PMID:26711011
- up (upheld): involved in, IMP PMID:121656
- CG34310 (uncharacterized protein): involved in, IMP PMID:41277184
- ref(2)P (refractory to sigma P): involved in, IMP PMID:24157867
- Drp1 (Dynamin related protein 1): involved in, IMP PMID:21274005
- clu (clueless): involved in, IMP PMID:23342118; IEA
- Arl6IP1 (ADP-ribosylation factor-like 6 interacting protein 1): involved in, IMP PMID:35346366
- CG7387 (uncharacterized protein): involved in, IBA
- Opa1 (Optic atrophy 1): involved in, IMP PMID:18193945; IMP PMID:24998521

Genes annotated directly: involved in, ISS; IBA (4):
Adck1, Phb1, Phb2, Stoml2

Genes annotated directly: involved in, IEA; IBA (6):
- Cep89 (Centrosomal protein 89kDa)
- CG31008 (uncharacterized protein)
- mst (misato)
- Chchd2 (Coiled-coil-helix-coiled-coil-helix domain containing 2)
- CG31007 (uncharacterized protein)
- Miro (Mitochondrial Rho)

Genes annotated directly: involved in, ISS (4):
CG10340, CG8206, CG8520, Nipsnap

Further genes annotated to more specific terms (138):
140up, Bcs1, BNIP3, Ccdc56, CG10920, CG11498, CG11562, CG11699, CG11722, CG11825, CG12107, CG12479, CG12895, CG12935, CG13018, CG13392, CG13564, CG14270, CG14483, CG14757, CG14929, CG15283, CG15296, CG15386, CG15653,
CG17726, CG17734, CG17776, CG17996, CG2076, CG30373, CG30412, CG3092, CG31229, CG31913, CG32267, CG3270, CG34117, CG34132, CG34150, CG34200, CG34229, CG34242, CG3776, CG3862, CG4042, CG41128, CG4186, CG42302, CG42375,
CG42376, CG42380, CG42496, CG43327, CG43328, CG43346, CG44194, CG4627, CG46280, CG46459, CG4942, CG5131, CG5569, CG5662, CG5676, CG6565, CG6878, CG7382, CG7506, CG7639, CG7772, CG8004, CG8067, CG8531, CG9863,
CG9921, Chchd3, CIA30, CLS, Coa7, Cox11, Cox17, COX6B, ECSIT, Egm, EndoG, fog, Hsp60B, Hsp60C, Hsp60D, l(2)37Bb, l(2)k14505, l(3)87Df, l(3)neo43, mge, Mic26-27, Mics1, milt, Mtch, Mulk,
ND-18, Nubpl, OXA1L, PolG1, QIL1, rho-7, Sar1, Scox, Sdhaf3, sicily, Sirup, Slc25A46a, Slc25A46b, slmo, sloth1, sloth2, Surf1, Tango11, Taz, Tim10, Tim13, Tim17b, Tim17b1, Tim17b2, Tim23,
Tim8, Tim9a, Tim9b, Tom20, Tom40, Tom7, Tom70, tomboy20, tomboy40, Ttc19, Uqcc1, yip2, YME1L
